# TG(22:0/20:4(8Z,11Z,14Z,17Z)/18:2(9Z,12Z))

Organism: Homo sapiens
Source: Harmonizome dataset HMDB Metabolites of Enzymes
Set type: metabolite
Association: protein-metabolite associations by manual literature curation
Measurement: association by literature curation

Genes (34):
MGLL CPT1A LIPF APOC3 DGAT2 APOB PNLIPRP2 LIPE CPT1B APOE SLC27A1 MTTP PNLIP LIPC PLB1 PNLIPRP1 LIPG CPT2 APOA4 CES1 LIPA APOA1 MOGAT3 APOA5 LPL
CETP MOGAT2 P4HB CEL MOGAT1 PNPLA3 CD36 DGAT1 PNPLA4

Link: http://www.hmdb.ca/metabolites/HMDB46891
